Organism: Homo sapiens
Source: Enrichr library Rummagene transcription factors
Set type: gene sets mined from supplementary tables of open-access papers
Resource: https://rummagene.com/

Genes (137):
AP3S2, STK3, PUS10, GBA1, BRF2, DTX2, KCTD2, VPS13B, BLOC1S6, PLEKHM3, VPS39, TRIP4, KDM5A, ANKRD40, KCTD10, UBE3B, AP3D1, TATDN3, TUBB2A, SNX16, IGF2BP2, QPCTL, VGLL4, ZER1, TP53INP2,
DSTYK, ADGRL1, CDKN2A, YARS1, GOLM2, ZNF791, ZFR, FBXL15, SEC22B, SEMA3A, EIF4A2, WDR11, ANKLE2, TM9SF3, PHF20, TYW5, OTUD7B, BCAT2, TSPAN10, WDR25, STX16, STARD3, MAP2K5, TVP23C, GXYLT1,
DLGAP4, POLR3B, AEBP2, NTM, ADPRHL1, RGS5, RAP2C, ZNF646, BAZ2A, PDRG1, TNPO1, IPPK, PTPN21, BRWD3, RFXANK, APOE, TBC1D13, TECPR1, ERCC6L2, CSTPP1, TVP23B, VPS9D1, SHARPIN, NPLOC4, TMEM129,
ZFP30, VTI1A, UBAC2, NR1H2, STX6, HOXA9, KDM4A, PLPP6, WDR31, FEM1B, JRK, CRCP, UBA5, LMAN2, SLC17A5, HMGXB3, MINPP1, PFKM, RBBP9, AGO3, SLC39A13, EIF4E2, RELB, GBP2, PCYT1A,
SUPT7L, FBXW8, GOSR2, ALG3, H2AC4, STK10, RSPH3, IGHMBP2, ZBTB11, ACOT13, ACP2, ZNF622, MTMR9, SLC35H1, SERTAD1, VCPIP1, EME2, ZNF276, ATXN7L2, SAMD4B, TMEM242, PPM1H, TVP23C-CDRT4, H2AC8, ITPKC,
VWA8, GBP1, GOLGA3, UQCC6, GBP3, CHN2, GFM2, TECPR2, SLC20A2, WARS1, DPY19L4, SLC33A1

Set: PMC5651844-41467 2017 1173 MOESM10 ESM.xlsx-ZZZ3 Occupied genes-Unnamed 9 ZZZ3
Study: PMC5651844
